Gene set: GOBP_DNA_SYNTHESIS_INVOLVED_IN_DNA_REPAIR
Species: Homo sapiens
Database: MSigDB 2026.2.Hs, GO biological process
Description: DNA synthesis involved in DNA repair
Exact source: GO:0000731

Members (17):
RRM1, POLH, POLD1, HROB, POLD4, WRNIP1, RRM2B, RRM2, POLE, SIRT1, SPATA22, CDKN2D, POLA1, WRN, POLD3, RFC3, SYCP1
